Organism: Rattus norvegicus
Source: miRDB v6.0
Method: targets predicted by MirTarget, scored from 50 to 100; a score above 80 is most likely real

Predicted targets, score 80 to 90 (36):
Alcam Aldh3a1 Atg14 C1qtnf6 Casp2 Celf2 Clcc1 Cox19 Creb3l1 Csnk1d Epb41l3 Hip1 Hmcn1 Ilk Kcnd2 Mylk Nfil3 Nfx1 Nme7 Nsd1 Osbpl5 Phf20l1 Pip4k2a Pmp2 Pphln1
Ppp4r2 Rap1gap2 Rarb Rmnd5b Saxo2 Sec22a Smurf2 Sos2 Sp1 Syt4 Ugt8

Predicted targets, score 90 to 100 (12):
- Babam1 (BRISC and BRCA1 A complex member 1)
- C2h1orf52 (similar to human chromosome 1 open reading frame 52)
- Dnmt1 (DNA methyltransferase 1)
- Irx2 (iroquois homeobox 2)
- Kcnj6 (potassium inwardly-rectifying channel, subfamily J, member 6)
- Mmp12 (matrix metallopeptidase 12)
- Plxnb3 (plexin B3)
- Prpf38b (pre-mRNA processing factor 38B)
- Robo3 (roundabout guidance receptor 3)
- Slc12a6 (solute carrier family 12, member 6)
- Ube2d3 (ubiquitin-conjugating enzyme E2D 3)
- Zfp655 (zinc finger protein 655)

microRNA: rno-miR-216a-3p
